Phenotype: Finger symphalangism
Species: Homo sapiens
Database: Human Phenotype Ontology gene annotations
Description: An abnormal union between bones or parts of bones of the fingers. The synonymous term "symphalangism of the hand" may be translated as fusions of bones of varying digree, that involve at least one phalangeal bone of the hand. If bony fusions are referred to as "Symphalangism" the fusion occurs in a proximo-distal axis. Fusions of bones of the fingers in a radio-ulnar axis are referred to as "bony" Syndactyly.
Identifier: HP:0009700
Synonyms: Fused finger bones; Symphalangism of the hand; Synostosis involving bones of the fingers
Parent terms: is a Synostosis involving bones of the hand; is a Abnormal finger phalanx morphology; is a Synostosis involving digits
Child terms with annotated genes: Distal finger symphalangism (8); Fourth finger symphalangism (1); Fifth finger symphalangism (5); Progressive fusion 2nd-5th proximal interphalangeal joints (1); Proximal finger symphalangism (6)

Genes with this phenotype in their diseases (15):
- ANAPC1 (anaphase promoting complex subunit 1): Rothmund-Thomson syndrome type 1 (ORPHA:221008, very rare)
- BHLHA9 (basic helix-loop-helix family member a9): Mesoaxial synostotic syndactyly with phalangeal reduction (ORPHA:157801, very frequent)
- BMPR1B (bone morphogenetic protein receptor type 1B): Brachydactyly type C (ORPHA:93384, occasional)
- CHRNG (cholinergic receptor nicotinic gamma subunit): Autosomal recessive multiple pterygium syndrome (ORPHA:2990, very frequent)
- FGF9 (fibroblast growth factor 9): Multiple synostoses syndrome (ORPHA:3237, very frequent)
- FGFR2 (fibroblast growth factor receptor 2): Jackson-Weiss syndrome (ORPHA:1540, occasional)
- GDF5 (growth differentiation factor 5): multiple synostoses syndrome 2 (OMIM:610017); Brachydactyly type C (ORPHA:93384, occasional); Multiple synostoses syndrome (ORPHA:3237, very frequent)
- GDF6 (growth differentiation factor 6): Multiple synostoses syndrome (ORPHA:3237, very frequent)
- HOXD13 (homeobox D13): Brachydactyly-syndactyly, Zhao type (ORPHA:93409, frequent)
- MYH3 (myosin heavy chain 3): Autosomal recessive multiple pterygium syndrome (ORPHA:2990, very frequent)
- MYH8 (myosin heavy chain 8): Trismus-pseudocamptodactyly syndrome (ORPHA:3377, very frequent)
- NOG (noggin): multiple synostoses syndrome 1 (OMIM:186500); Brachydactyly type B2 (ORPHA:140908, frequent); Multiple synostoses syndrome (ORPHA:3237, very frequent)
- PTDSS1 (phosphatidylserine synthase 1): Lenz-Majewski hyperostotic dysplasia (ORPHA:2658, very frequent)
- RECQL4 (RecQ like helicase 4): Rothmund-Thomson syndrome type 2 (ORPHA:221016, very rare)
- SLC26A2 (solute carrier family 26 member 2): Diastrophic dysplasia (ORPHA:628, very frequent)

Further genes annotated to more specific terms (7):
CHSY1, IHH, ROR2, SF3B4, TFAP2B, TOP2B, UBAP2L
